# RNA Polymerase I Promoter Clearance

Organism: Homo sapiens
Source: miEAA, miRPathDB Reactome mature

microRNAs (36):
hsa-miR-100-5p, hsa-miR-1276, hsa-miR-1293, hsa-miR-1306-3p, hsa-miR-138-5p, hsa-miR-146a-3p, hsa-miR-186-5p, hsa-miR-34a-5p, hsa-miR-363-5p, hsa-miR-3940-5p, hsa-miR-423-3p, hsa-miR-4481, hsa-miR-4483, hsa-miR-4507, hsa-miR-4745-5p, hsa-miR-4766-5p, hsa-miR-5004-3p, hsa-miR-550a-3p, hsa-miR-5693, hsa-miR-589-3p, hsa-miR-6069, hsa-miR-615-3p, hsa-miR-629-5p, hsa-miR-652-3p, hsa-miR-6745,
hsa-miR-6748-5p, hsa-miR-6756-5p, hsa-miR-6766-5p, hsa-miR-6802-5p, hsa-miR-6822-3p, hsa-miR-6839-3p, hsa-miR-760, hsa-miR-8057, hsa-miR-92a-3p, hsa-miR-92b-5p, hsa-miR-98-5p
